Organism: Caenorhabditis elegans
Source: GTRD 18.06
Method: at least one ChIP-seq meta-cluster of the factor in the promoter, -1000 to +100 bp from the transcription start site

Bound genes (2448):
fbxb-85, Y41E3.1, C37H5.16, dhs-25, tag-281, C25A1.15, dsh-2, C54E4.5, gut-2, nhr-114, B0511.17, K02F3.2, sec-61.G, R10E11.10, 21ur-944, lpd-9, T10G3.3, rpl-11.2, prpf-4, F01D4.5, aars-2, dnj-22, sta-2, reps-1, ints-9,
nspe-8, F12F6.17, rps-28, R151.11, Y77E11A.16, 21ur-12496, C24G6.12, K09E2.3, F32A11.1, T22C1.11, wah-1, srr-10, C07H6.19, farl-11, F52E10.7, mdt-6, T21B4.t1, Y39A1A.29, cnk-1, F10E9.5, nhr-56, ubxn-2, attf-2, ZK688.5, syd-2,
T08A9.15, C33D9.3, eif-3.B, rpl-15, mrck-1, asb-2, F18G5.t2, F58A6.12, soc-3, Y62F5A.12, puf-9, cct-7, F25H2.4, his-24, ufd-3, prcc-1, ndus-8, kvs-3, rps-15, ZK688.10, 21ur-12279, sup-5, H06I04.9, copz-1, imp-3,
C03A3.7, 21ur-8297, ndx-6, R01H5.t1, 21ur-9930, rpn-3, W01D2.3, K08E5.11, F49B2.8, F32D8.5, W02D9.2, C04G6.12, alh-9, 21ur-14724, rpl-9, cls-2, wshc-2, ndub-8, Y69E1A.15, bath-42, T19C4.11, citk-2, dlc-1, 21ur-11897, F55A11.11,
manf-1, hyl-2, fmo-5, C25F6.15, Y38F2AL.12, sco-1, R06C1.8, ttc-4, 21ur-11937, tag-340, F13H6.6, 21ur-8653, rhy-1, Y75B8A.31, E03E2.t1, nhr-47, cyc-1, W04D2.14, scpl-3, 21ur-5152, F09G2.2, R04F11.2, C54E4.10, C17C3.23, C02B4.6,
linc-60, Y23H5B.7, 21ur-168, C25F6.10, akap-17A, C46C2.8, F59C6.19, linc-108, 21ur-1113, K09C8.t1, F59A3.14, dot-1.1, C54C6.9, spat-2, lin-28, linc-107, T23H2.3, C41C4.11, K02C4.2, pcaf-1, nhr-32, T24A11.8, C36E6.2, K06G5.6, 21ur-6659,
ZK563.t1, Y38F2AR.14, citk-1, ucr-2.2, tdo-2, drr-2, F52D10.12, 21ur-9650, C24H11.t1, ced-9, famh-136, ZK697.16, F25H9.7, ZK6.8, mfsd-13.1, 21ur-11631, T26G10.1, R03E1.5, C49A9.10, F59C12.t3, C04C11.8, 21ur-8200, mrps-16, mask-1, snu-13,
linc-118, T27A3.12, mak-2, tftc-1, sftb-1, C01B10.11, 21ur-10291, 21ur-14718, 21ur-9987, C15C7.12, cox-5A, sec-61.B, fkb-1, F12D9.7, 21ur-3993, acy-3, zip-2, 21ur-8258, cyn-10, T01H3.8, nap-1, aha-1, Y51H7BR.t1, C18B12.9, pabp-2,
C05C10.3, pafo-1, bop-1, T28F4.4, T27A8.8, H35N09.t1, ekl-1, ahsa-1, M04F3.4, K09A11.t1, R06C1.4, aka-1, cts-1, Y37E3.20, F54H12.9, ant-1.1, M03F4.6, C16A3.14, mans-1, ceh-38, 21ur-7377, his-62, F52E10.t5, Y50D4A.4, Y37E3.29,
Y55F3BR.9, F19B10.1, F43H9.4, cnp-3, W01D2.7, gst-27, gsox-1, kynu-1, F31F7.5, C17G1.12, gcy-33, rpl-4, T08G5.3, 21ur-15522, cdc-14, ubc-7, emb-1, 21ur-12945, cids-2, cebp-1, C42D8.14, ceh-20, W03G11.t1, rpl-38, F55G7.1,
F55F3.8, rps-10, C34D1.14, klc-1, 21ur-13256, C16A3.11, Y7A9D.62, metl-1, coh-1, T01B10.13, rps-26, B0361.11, D2030.2, ZK484.9, F09B9.7, szy-20, msp-52, ifet-1, Y45F10D.7, F45D3.4, zwl-1, F54C4.4, T23F6.3, mrpl-49, rpl-18,
R04E5.t3, Y111B2A.25, trm-2A, asg-2, spe-39, nuo-1, 21ur-6736, 21ur-8182, T01D1.7, D2005.4, C04A11.t1, C51F7.3, F53F4.24, zyg-11, rpl-35A, erh-1, sls-2.1, 21ur-14870, K10D2.5, F54D10.5, swsn-7, str-176, 21ur-13616, ngat-1, vha-9,
abf-6, epg-8, twk-25, 21ur-4977, C33B4.2, 21ur-9914, T10B5.3, T19E7.26, F38G1.t2, rbm-39, T06D8.11, C24H12.4, 21ur-3718, C53C7.t3, suds-3, rpl-31, W03C9.9, rheb-1, C52E2.2, gln-3, his-37, R107.5, ugt-12, rps-17, 21ur-8108,
sup-39, K06A4.13, serp-1.1, W06H8.14, usp-48, hrpu-2, bath-36, ZK816.3, K11H12.12, Y38E10A.30, 21ur-2834, Y24D9A.10, jhdm-1, 21ur-1139, dao-5, 21ur-5237, snr-3, R06C1.10, C39E9.8, F47F6.15, ZK858.6, vha-1, ltd-1, T22F3.10, unc-85,
Y37A1B.t1, B0350.t1, T14F9.14, D2021.5, symk-1, hadb-1, cpz-2, spcs-2, rol-3, dhhc-7, cpt-2, ran-5, wht-7, T26A5.10, mir-64, uncp-18, ztf-7, alg-5, let-70, Y75B12B.11, F08F3.12, ins-39, cec-5, rpl-13, srpr-1.2,
21ur-14279, tba-2, F57G12.6, C44H4.12, F01D5.12, Y71H2AM.20, 21ur-6657, his-3, K11H12.13, Y71F9B.9, pifk-1A, T08A9.t1, sqv-3, F15D3.5, F45D3.8, C17G1.9, hlh-30, ubc-25, daf-16, W06H8.6, C49F8.10, T27D12.8, eif-3.J, mcm-10, K02C4.8,
21ur-4512, 21ur-926, nhr-50, Y57G11C.1135, F44A2.t1, gmps-1, rpn-11, Y43B11AR.7, F44D12.18, aars-1, rps-3, coa-3, dnj-9, Y24D9A.9, lgg-2, Y105C5A.1272, C16C2.7, uggt-1, B0348.10, Y73F8A.1162, F25F6.t2, rps-19, cup-2, ugt-64, Y57G11C.1136,
rpac-19, R12B2.7, F55H12.7, T19H12.2, 21ur-7143, ubql-1, prel-3, Y67D2.2, B0244.t2, nurf-1, W09C5.12, scc-1, romo-1, R160.11, 21ur-14537, chk-1, ZC449.1, pbs-3, F49C5.t2, 21ur-5825, F08G2.15, swp-1, bcl-7, F32D8.3, gstk-1,
H01A20.4, K07E3.2, linc-33, ddx-17, tag-124, ZK678.t5, trap-3, algn-5, K04C2.t1, dpy-10, W06H8.17, Y71G12B.13, snr-1, C33A12.19, tom-1, R04E5.13, C06B3.7, R12C12.8, irld-11, Y47H9C.14, linc-100, T18D3.1, cox-6B, epc-1, C53C7.t1,
C48C5.t1, F56F3.11, wve-1, sam-4, mir-55, plrg-1, C08D8.6, scyl-1, rft-2, mrps-7, Y47H9C.8, lpin-1, dnj-14, T03F7.8, ubxn-3, ZK418.10, hmg-6, supr-1, F35D11.4, K08B12.8, LLC1.120, T10E9.2, W04C9.4, T19C3.11, prp-19,
npp-12, srh-76, uba-2, F22A3.10, ash-2, 21ur-6581, C47G2.6, cbp-1, F46G11.2, D2023.12, T14B1.1, polh-1, C51F7.4, uri-1, xbx-3, B0412.7, Y43F8C.22, ZC247.1, C05D2.13, nola-3, Y82E9BR.3, gbh-2, F01D5.14, B0280.22, Y73C8B.3,
mog-4, C17C3.22, C03B1.16, W10G11.t1, arrd-22, rmh-2, rpb-8, nhr-35, piit-1, C27D8.3, cox-10, pcn-1, nlp-24, C18E9.5, swsn-6, mec-17, jmjd-1.2, F39B2.3, Y57G11C.3, C28G1.t2, col-3, B0334.17, T10F2.2, sec-15, C53B7.8,
cyn-1, W06D4.3, set-26, vdac-1, B0041.9, Y41D4B.4, mrps-21, R12E2.13, F54C9.14, 21ur-941, wdr-46, tasp-1, rpl-10a, C27F2.9, K09G1.1, F42G2.10, tram-1, C17H12.2, F58G1.11, tin-9.1, 21ur-2764, F16G10.14, hrpk-1, C05D2.17, F02E9.3,
F23D12.t2, T14B4.15, rpl-12, hda-6, F15G9.t1, iff-2, mir-65, F57B10.17, rps-23, uggt-2, 21ur-14704, madf-9, 21ur-5629, K11D5.2, Y38F2AR.16, T02E1.2, F30H5.4, acs-13, lin-35, alh-1, his-32, F54D5.7, VF15C11L.1, sacm-1L, tatn-1,
tag-353, wip-1, 21ur-1694, his-6, F26F12.15, F25B5.6, cox-4, H06I04.12, hex-3, csb-1, T28C6.8, B0361.13, hat-1, Y7A5A.18, acs-17, nbet-1, R166.2, cert-1, 21ur-14191, C36B1.16, hinf-1, ZK899.10, eef-1A.2, F44E7.4, R12E2.18,
mir-229, F11C1.16, mir-5551, F16B12.6, F25B4.4, M106.6, gss-1, B0310.12, pgph-3, F48C11.5, ZK678.t2, F48G7.4, C52E4.8, Y57G11C.5, C40H5.t1, K02D10.3, C15A11.7, sas-5, K04C2.11, lgc-25, hcp-6, F17H10.1, eif-3.I, tomm-20, F28H6.7,
C50B6.3, spn-4, snr-4, R151.12, H41C03.3, F49C5.15, abcf-2, dpsm-1, micu-3, lin-54, smg-2, dnsn-1, ubc-3, F21F3.6, D2023.1, T04C10.8, tos-1, snrp-3, teg-1, T14F9.12, H35N09.3, rpl-21, W01G7.4, R01E6.19, 21ur-12729,
D1007.20, let-607, eelo-1, nosr-1, H06I04.11, F57A10.2, F58E6.17, rpb-11, eat-16, rde-4, ZK792.10, xpo-7, T27A1.1, C14B9.t2, F12F6.14, rpl-5, sptl-3, B0041.8, idhb-1, C56C10.15, cel-1, F54D5.18, K02A6.3, F48A11.4, sdha-1,
F55F10.1, D1046.6, T06D8.9, ttc-36, larp-1, T28B11.22, klp-18, 21ur-13371, 21ur-13751, sir-2.2, C30E1.9, npp-14, T06E8.3, 21ur-1247, F15E6.3, F49C5.t4, ran-3, Y94H6A.5, lin-46, C30C11.14, gmap-1, H36N01.4, lin-49, mrps-28, drap-1,
F46G11.t2, dhs-8, grl-10, ccdc-47, T23F1.8, best-1, F28C10.3, fah-1, gcc-1, cmtr-1, Y56A3A.33, Y39A1A.28, dnj-28, D2024.15, sti-1, T04C10.9, mev-1, mics-1, 21ur-865, 21ur-11359, atp-1, Y49F6B.2, cpn-3, spin-4, Y18D10A.3,
rsl-24D1, lsm-6, npp-8, icd-2, aip-1, his-31, thoc-5, rpt-1, F42A10.5, T24A11.7, H36N01.1, spcs-3, ugt-11, C36E8.11, C45B11.8, 21ur-14930, rbm-26, F36H12.14, ntl-2.1, K08E7.12, nhx-3, F52D10.7, epg-6, K11H12.8, mafr-1,
snb-1, T19B4.9, 21ur-10581, tsr-2, mir-253, cutl-23, dif-1, smim-14, C34C12.8, F46G11.t1, F29A7.4, spc-1, T19H5.4, his-42, sar-1, pdi-6, rab-5, F09E5.18, ftt-2, fbxl-2, Y111B2A.12, unc-40, rpn-5, aipl-1, rabr-1,
exos-2, Y39G8B.2, mir-53, pqn-39, jun-1, 21ur-11432, T24H10.11, his-68, R07E4.3, cup-14, cyn-3, 21ur-7749, F35F10.1, F13H6.22, T01B4.7, rpl-6, C04A2.11, 21ur-6793, C09B7.2, 21ur-9475, F21C10.10, C04A2.t1, C05H8.3, panl-3, C26D10.3,
21ur-14027, nhl-2, F56C9.10, mdf-2, WBGene00021803, fbxb-72, ttr-59, Y57E12AL.1, tim-1, F21C10.3, C24G6.10, rps-3A, col-166, mrpl-47, rpl-32, nipi-3, dad-1, W09D6.10, pri-2, pro-3, vps-4, F49C5.14, ugt-9, F38E11.10, 21ur-2361,
F32A6.t1, 21ur-15008, T04C12.18, C16B8.t3, F17C11.12, F54E7.10, C24H11.2, F57F5.t1, K05G3.t1, T10B5.4, ears-2, K07D4.2, ZK643.9, T20F7.1, klf-3, T10E9.8, unc-23, T07A9.12, argn-1, W01H2.11, T06E4.17, lias-1, sup-35, grsp-3, rpl-24,
rbg-1, mrg-1, F02C12.3, 21ur-13577, B0272.3, T23F1.9, hsp-60, C06A1.9, ZC506.1, F59B1.8, T14F9.13, F09B9.t1, vha-15, R04E5.t2, Y66D12A.28, attf-3, F27D4.4, mpdu-1, ced-5, F26E4.16, C33A12.4, F49D11.t2, T06H11.18, K02D10.1, C11E4.t1,
nol-10, mboa-7, arrd-18, epg-9, ain-1, F57F5.7, F42C5.14, C28G1.9, ppm-2, eif-2Bbeta, epn-1, T22C1.12, ppgn-1, vha-8, sls-2.2, tag-280, K07C5.13, evl-14, sas-6, K08F11.7, C02B4.t1, M01E5.t1, rps-20, F08H9.11, ZC449.10,
jmjd-4, eef-1G, C34C12.2, F44E7.5, natc-1, ZK418.2, 21ur-332, ppk-3, K08E7.11, ifbp-1, T24B8.7, T24B8.22, 21ur-14806, srx-89, zip-9, sym-3, ech-1.2, alkb-7, 21ur-11069, mir-56, C02D4.8, srpr-1.1, F15G9.8, rps-27A, alh-3,
T27A3.9, T06D8.17, nhr-105, F38E9.8, cyc-2.1, spgt-1, lig-4, B0546.4, F40B5.2, D1007.22, F42G2.t1, acs-2, vars-1, cpr-9, nduf-2.2, htz-1, nhr-57, W06B11.7, F36A2.9, rsp-1, F59A7.8, F16F9.8, C40H5.13, K02C4.7, 21ur-3150,
cye-1, R03E9.7, sym-1, mdh-2, F56A8.3, nol-58, W03C9.5, C26F1.13, WBGene00017915, rpn-12, spe-46, mir-241, C07A9.14, col-71, sft-4, 21ur-9766, act-1, F01G12.15, F13D11.4, nhr-19, zipt-9, col-63, mppb-1, pbo-6, M163.13,
C32D5.8, F09G2.14, crh-1, taf-4, C53C7.t2, D1046.t1, vps-60, K08F8.8, vps-32.1, umps-1, thoc-7, F13G3.10, C26F1.14, gpa-12, slc-25A42, Y67A10A.14, R07E5.7, Y41C4A.12, mcu-1, C37C3.2, idh-2, rps-24, fasn-1, ints-1, nhr-79,
H40L08.3, mom-1, eef-2, simr-1, tent-5, Y119D3B.12, T20D4.13, M163.t2, 21ur-192, mrpr-1, T04G9.6, athp-1, ubc-9, egl-30, C08E8.12, Y43D4A.t2, arrd-19, 21ur-2599, tmed-10, egl-21, K09C8.11, ruvb-2, sls-2.5, T04A8.17, nhr-58,
mdt-19, C11E4.8, C55C3.72, linc-43, T01C8.2, Y82E9BR.30, spas-1, his-5, Y66D12A.t1, dct-8, 21ur-8003, lin-13, sdn-1, C29E6.14, Y87G2A.1, gst-12, R09E12.9, F59A3.7, his-67, sup-6, K03C7.5, smu-1, cyb-1, apb-1, epg-7,
mig-5, C35B8.3, gly-6, 21ur-8090, F35H8.2, W09D6.5, F46H5.2, C32D5.11, eif-3.C, T14F9.t1, fdx-2, ppm-1.A, trap-2, 21ur-2462, T24H10.1, tbc-6, snx-13, Y41C4A.25, C09G9.1, F44E7.9, vig-1, cdc-48.1, H09I01.2, ccar-1, srpr-2.2,
myrf-1, phip-1, C01B10.9, set-21, C14B9.13, Y45G12B.2, W04D2.7, rfp-1, misc-1, W04C9.6, ran-1, R04F11.5, hxk-3, Y22D7AL.10, rab-18, F47B10.11, nas-29, enpl-1, R12C12.13, T19C4.24, R11.t2, akt-2, C53C7.6, zyg-1, 21ur-573,
F13A7.14, Y38A10A.10, 21ur-14318, Y41D4A.6, F26D10.23, 21ur-14023, F41A4.t1, C13G3.7, 21ur-3758, mrt-2, swsn-3, yju-2, C02D4.10, F07H5.5, rund-1, F20G2.6, aakg-5, 21ur-7860, vbh-1, tmem-131, hmgs-1, rpl-36A, F11A1.t2, mdt-1.2, F42D1.7,
dkc-1, F54D5.22, C02B4.9, 21ur-13723, 21ur-12807, F55F8.3, T19B4.8, stl-1, cogc-2, suco-1, ZK1321.4, F36H1.13, mrpl-45, C16D9.10, C09H10.13, M02F4.t1, Y111B2A.33, B0350.73, C17G10.11, C02B4.t2, H35N09.t2, hpo-9, plp-2, 21ur-8907, ZK20.10,
pak-2, M163.17, rpa-2, cal-5, F58F6.9, W05B2.8, Y75B12B.16, dcn-1, Y37A1B.334, hsp-110, F49D11.12, set-16, F25D7.9, F20H11.4, npp-22, C52E2.3, 21ur-10433, Y94H6A.3, C02B4.3, clh-5, abcf-3, F09C8.2, R102.7, F02D10.12, rps-4,
T28A11.6, vha-13, gld-2, mif-3, Y38E10A.33, rnf-1, T13C5.6, Y111B2A.32, Y71F9AL.9, F13H8.2, F56A12.8, T28C12.10, K02G10.14, R04D3.t3, linc-27, Y48A6B.3, pfd-6, npp-19, F58G1.12, 21ur-5229, Y57E12AL.6, eff-1, C28G1.t3, eor-2, jtr-1,
R186.8, F27D4.7, Y71F9AL.19, Y87G2A.18, F44D12.17, lin-53, T14F9.20, rab-14, Y53C12B.1, cept-2, hpo-29, F12D9.t3, zfp-1, Y50E8A.20, meic-1, K11E4.t2, col-185, 21ur-1572, T14B4.3, phm-2, F15B9.14, mtm-3, F14F7.t1, pash-1, dnc-3,
21ur-1908, atf-2, ugt-13, nrde-4, gex-3, Y18D10A.4, T27E9.2, ska-3, glo-4, F40F4.7, F54C9.17, vha-3, alh-13, C26D10.4, F28D1.13, fat-6, 21ur-11261, C28G1.7, ify-1, F18E3.13, wrm-1, cnb-1, ile-2, ZK822.9, C06B3.6,
21ur-4535, F44E7.17, sls-2.19, mdt-18, npp-6, rcor-1, sri-33, vha-12, W09C5.9, ecps-1, Y53G8AM.8, C07H6.9, F28H6.t1, sly-1, col-62, gpap-1, T13C5.3, tif-1A, F56G4.6, D1005.10, hpr-17, F44E7.13, nra-3, T10B9.12, phb-2,
T06C12.16, spk-1, Y7A9D.63, K11C4.6, pqn-21, B0334.12, 21ur-8796, eelo-2, pkg-2, Y66D12A.29, pqbp-1.1, crt-1, efl-1, 21ur-3542, mir-4929, cdo-1, C08D8.3, ska-1, clip-1, rme-4, C07H6.2, F08G2.5, 21ur-6404, vps-25, T20B3.1,
F11C1.11, F17H10.t1, 21ur-7991, D2096.14, 21ur-2177, F09A5.3, R53.9, H41C03.1, par-2, K10H10.14, eas-1, F32D8.12, atf-4, F22G12.t1, W08E12.7, vps-37, metr-1, top-2, lin-9, WBGene00016041, F53C11.5, D2021.6, F40F9.15, abtm-1, sap-140,
C33G3.12, 21ur-2469, exos-8, 21ur-1261, Y53F4B.48, tag-123, nhr-49, mir-4920, F01G12.t1, let-858, 21ur-5528, bag-1, H37A05.6, F15B9.t1, C04E7.t1, akap-1, F41A4.3, Y39B6A.13, 21ur-2635, C34G6.10, Y39G10AR.24, R04A9.t1, Y25C1A.8, C14F5.10, hsp-3,
srh-16, rpl-28, F12D9.5, 21ur-11151, F25D7.11, vwa-8, nos-3, atg-9, Y75B12B.12, 21ur-11559, ZK265.11, T18D3.9, exc-15, ZK970.10, C02D4.t1, Y41E3.459, xbp-1, C06G1.t2, F17C11.4, C37H5.15, F58A6.1, R11.t1, lsy-2, tpa-1, B0361.9,
T28B11.13, cct-1, mir-80, mes-2, syf-2, B0222.1, psf-1, micu-1, F38B7.3, C29F7.t2, C24F3.2, cdc-6, C27C12.1, ego-2, W08G11.6, Y53F4B.47, clec-126, Y38A10A.8, Y37B11A.3, 21ur-434, perm-3, K07C5.11, mir-1831, glit-1, K08E5.8,
21ur-1645, K07A9.5, C53B4.3, otub-2, T19C4.16, C26B9.9, F17C11.24, 21ur-10044, Y65B4BR.10, T28B8.1, rps-13, somi-1, his-4, Y7A9D.t3, daf-22, sucl-1, srv-15, pdhk-2, Y51H4A.939, pigm-1, 21ur-3147, F36A2.7, 21ur-6055, clsp-1, K10B3.5,
fbxb-96, T14B4.5, F56F3.t1, C18B12.4, sri-5, npp-7, T07E3.4, pqn-71, 21ur-6548, 21ur-12242, smr-1, F17C11.15, rga-1, K08D12.3, T08G5.18, C08F8.13, 21ur-3510, srh-17, R10E4.1, K01G5.10, C18A11.13, ccz-1, pinn-1, Y73B6BL.29, K07F5.21,
W01C8.5, nucb-1, C10G8.9, F02E9.1, bet-2, C24F3.7, F25F6.4, F13H6.25, Y53F4B.11, tsp-21, AH9.7, 21ur-14492, acl-1, dpy-11, C44C10.11, K08F11.6, F31F7.6, haf-3, B0564.2, T28B11.20, F42G2.9, nduf-11, cest-24, ssup-72, W09G10.t3,
E01B7.2, F56H9.2, dpy-6, srh-2, mgrn-1, hsp-90, dpy-2, C17C3.1, 21ur-13979, C37H5.5, C04A11.5, rpl-23A.2, gtsf-1, F09F7.5, 21ur-15293, got-1.2, F46B6.15, ndab-2, Y38F2AL.8, H18N23.2, F17C11.21, F02D10.11, F27C1.16, kgb-1, eef-1A.1,
F52H2.14, rpn-9, F54C9.16, wee-1.3, C25F6.12, grp-1, Y67H2A.2, F27C1.2, col-147, nhr-159, T06H11.t2, F33C8.9, Y7A5A.t3, R07E4.5, R186.3, W09D6.t2, R01H5.2, F26F4.14, 21ur-15419, let-630, ZK829.7, C34B7.1, rpl-7A, marc-6, T04F3.1,
mrpl-17, F25B5.3, tre-1, dpm-3, M02F4.t2, F47B7.12, Y23H5B.10, 21ur-13318, B0228.t1, sls-2.8, ZK1290.5, F55G7.6, pqn-51, smg-8, uev-1, cox-5B, Y39A1A.22, cec-1, vps-72, K06A4.t1, F42D1.5, F48C5.4, ZK994.7, Y51H7BR.9, ugt-63,
eea-1, hsp-1, mrpl-15, Y48A6C.4, T07H6.t2, F38E1.6, ints-4, Y71F9AL.21, Y39E4B.6, 21ur-10208, chch-3, 21ur-4887, ndua-8, tbc-14, F14F7.6, F09E5.9, lep-2, sls-2.6, R144.16, F36H12.66, 21ur-15647, C16E9.23, C05G6.t1, K08B12.7, nduc-2,
frg-1, W01C8.13, mrpl-12, 21ur-3995, gob-1, T08B2.t1, glel-1, Y47D3A.32, 21ur-10927, 21ur-14129, rpl-22, F12F6.13, F07E5.5, imp-2, bmy-1, T08B2.13, ekl-4, rbm-25, F59F5.9, malt-1, F32D8.13, C07A9.15, R02E4.3, C46F11.6, nhr-68,
F18G5.t1, M01E10.5, clh-1, C16D9.13, enee-1, Y71D11A.7, picd-1, cav-2, sqd-1, cct-6, C14B9.10, F54D5.9, R13A5.7, 21ur-1328, tag-325, sma-2, nhr-256, F32A6.12, rocf-1, cct-8, C46C2.12, 21ur-3824, ints-5, C26F1.3, cyp-13A2,
strl-1, C28G1.10, 21ur-7770, C37C3.9, nhr-254, fipr-17, sls-2.16, 21ur-11680, F57G12.1, smgl-2, isy-1, atp-3, 21ur-3895, F54C9.12, git-1, B0393.10, ZK816.8, W03F8.4, F26F12.3, T23F11.10, C10C6.8, T27D12.10, C09G1.2, Y39B6A.37, gcn-1,
rps-15A, F55A11.10, ZK829.13, F11C1.1, R106.8, srpa-68, maa-1, 21ur-13946, C47G2.4, rpl-23, sru-7, F53F4.22, his-61, F10E9.7, usp-39, oatr-1, 21ur-5, K04C2.t3, R02F11.2, nhr-119, F16F9.6, F17E5.2, F39B2.14, ugt-58, cap-2,
21ur-4180, C18H7.16, 21ur-982, Y39B6A.5, W02H5.11, hsr-9, T10B5.13, F38E11.9, F43A11.8, mir-79, Y44E3A.1, linc-84, M01E10.t1, gst-20, cdk-11.2, ZC504.7, zip-4, R05H11.2, ntl-11, glr-6, nxt-1, T23F1.t1, H06I04.13, impt-1, F02D10.14,
ugtp-1, 21ur-8844, pph-4.1, H14A12.8, F55F3.t2, F48F7.5, DL2.2, pde-12, F08G2.13, Y54G11A.2, sluh-7, ZK673.2, H06A10.3, F25G6.9, F59C12.9, K02G10.9, nssp-87, mrpl-23, F53H4.4, 21ur-15544, Y71G12B.37, haf-6, M163.19, W02H3.t1, M02D8.3,
C01G10.7, C02B4.8, F16A11.13, hsp-6, C34F6.18, nduv-3, timm-23, lpd-7, cdk-7, Y52B11A.3, 21ur-8889, rab-7, F02D10.t2, linc-78, dyn-1, sec-24.1, Y82E9BR.27, C05D2.16, F09E5.11, 21ur-6072, eif-2Bgamma, rps-27, K01G5.11, Y39A1A.21, rbd-1,
mrpl-28, pbs-1, B0412.6, F26E4.14, 21ur-1359, urm-1, F59C12.11, sdc-2, T03G6.t1, rncs-1, 21ur-12119, R04B5.5, cgh-1, W06H8.12, mut-15, gfi-3, Y42G9A.3, C07A9.9, E02D9.1, F49D11.t1, mrpl-55, chmp-7, Y24D9A.6, F39B1.5, cul-4,
C54D2.14, 21ur-9318, twk-5, srv-7, lin-7, F14B8.t1, nspc-17, mir-353, bca-1, ttc-7, klp-13, ZK899.9, nac-1, F32E10.10, F07A11.15, R13A5.16, 21ur-15210, Y7A9D.t2, T08B6.64, F59E12.14, etr-1, F45D3.16, hrpa-1, W04C9.2, K07E3.4,
21ur-13, T07F10.3, imb-1, T04C10.7, F41H10.4, F47F6.13, wdr-23, cysl-2, C41C4.9, F59C6.18, mir-354, taf-11.3, F57C7.7, B0491.6, W02H5.2, T24D3.2, F01G4.6, F09E5.3, cku-80, cyp-29A4, F46G11.19, adh-1, CC8.2, mboa-2, 21ur-8851,
sur-5, F16F9.11, R05G6.5, hpo-2, M03C11.3, mir-47, dnj-11, 21ur-8058, C08B11.13, F55A11.13, pcmd-1, ama-1, rsp-2, K08F4.14, E02H1.1, ZC504.9, K07A1.20, R12C12.6, vab-19, F57C7.8, pig-1, T14B4.13, F42D1.8, F30A10.9, usp-4,
rpb-7, ima-2, nol-56, K06H7.7, T10B9.11, eel-1, Y55F3BR.17, 21ur-8209, cpsf-1, F25D1.11, C26B2.12, F52B11.8, peb-1, ZK822.t1, glam-1, sls-2.13, F55G7.t2, F45H7.t1, srw-145, srd-10, sls-2.17, C14F11.14, WBGene00195249, D1046.11, lron-10,
C04F2.t1, Y15E3A.8, wwp-1, C27C12.4, K08B12.6, mogs-1, Y54E10BR.2, ZK994.t2, F46A9.10, F52H2.t1, agt-2, ucr-1, 21ur-356, ife-2, C15H7.10, atx-2, trpp-9, H06A10.t1, F25F6.3, Y75B8A.49, F20D12.10, 21ur-1815, ZK1307.1, hphd-1, M163.20,
rbg-2, F56F3.10, F12A10.1, rpl-29, kbp-4, mex-1, rpl-35, smy-4, Y59E9AL.36, ddp-1, snt-2, chst-1, Y73F8A.1160, clu-1, T14F9.16, mir-5549, scpr-1, F58A3.6, C37C3.16, Y7A9D.66, C48C5.t3, rfc-4, B0432.10, smcr-8, mltn-1,
rpl-41.2, mir-66, 21ur-12719, 21ur-14590, F33C8.7, sel-10, arrd-21, dbt-1, 21ur-15604, spd-5, har-1, C14F5.11, slrp-1, twf-2, adt-2, M28.13, K04C2.t2, ptr-6, Y17G9B.5, fat-3, 21ur-138, M7.15, R04E5.9, pix-1, W06B11.9,
fbxa-90, R102.15, F14D12.11, K02D10.4, spr-2, scc-2, C25A1.16, ubc-6, mcm-2, ZK563.8, T01B4.t1, mans-3, spe-48, act-2, pqbp-1.2, Y39B6A.43, praf-3, F49D11.13, Y41D4A.4, K10H10.11, ari-1.4, 21ur-12748, E04F6.6, C34F6.7, set-4,
F25F6.t1, 21ur-5867, C14A11.9, F45D3.10, mir-54, 21ur-4427, K08F8.10, rpl-18A, T18D3.t1, K02A4.t1, let-721, pkhm-2, cnnm-2, skpo-2, fmo-2, linc-147, 21ur-12756, Y74C9A.6, cnc-2, M03B6.5, rpl-3, C02B4.11, Y4C6B.t1, ctf-4, mir-5595,
oga-1, F14D12.10, W02H5.17, Y37E11AM.2, 21ur-6138, dpyd-1, dnj-7, ZC449.t1, M163.11, met-1, F17H10.8, 21ur-12086, R07E5.16, dnj-19, rps-14, D1005.4, F47G6.t1, rpl-39, prp-8, F09F7.6, cyn-7, F39B1.t1, rsp-5, hda-11, H35B03.2,
F21D5.7, 21ur-5609, cpf-2, cest-5.1, prp-40, nfx-1, cyn-4, zfp-3, pfd-1, rack-1, F47D12.9, C54G4.16, R05H11.4, npp-18, F09A5.11, F56D6.8, dnc-2, rps-12, ppcd-1, H21P03.9, Y39B6A.74, npp-3, Y38F2AL.10, F42D1.11, sls-2.9,
fahd-1, Y39A1A.t1, sac-2, ZK899.t1, F29G9.9, vps-51, T23H4.t1, B0393.12, E01G4.3, F10E9.4, Y54G11A.17, C04A2.16, K08B12.9, atg-18, Y53C12B.8, 21ur-9015, C03A3.t1, osgn-1, R03E1.t1, C26B2.7, F26F12.11, T26A8.6, gtbp-1, 21ur-8587, R04E5.14,
M163.12, hst-2, slc-25A37, 21ur-3044, 21ur-5026, srz-97, C10F3.15, hacl-1, F56F10.10, ccch-3, pcrg-1, T10B10.t2, mir-2214, lin-23, F44A2.10, F22A3.16, T14G8.3, lev-9, F27C1.17, K02A4.9, 21ur-9533, H09I01.4, pdi-3, Y111B2A.34, Y73C8B.9,
T14F9.19, T14B4.14, catp-1, F12D9.t2, linc-92, C07A12.9, ipla-6, rcat-1, VF15C11L.2, Y7A5A.t2, wapl-1, W04D2.4, dpy-23, 21ur-12468, C41C4.15, sls-2.4, wbp-4, F28H6.9, F45D3.15, rars-1, lrpr-1, smk-1, rpl-36, W01D2.9, C06G1.t1,
miz-1, hint-3, R04D3.t2, F38A5.2, T22C1.17, fmo-4, ergi-3, C33A12.3, ZK816.9, 21ur-2771, nhr-97, C33G3.t2, sls-2.7, icd-1, smy-2, srdh-1, T10B10.t1, rte-1, rad-23, rps-29, unc-108, dnj-13, F29B9.11, 21ur-11836, F43H9.5,
F13H6.27, aco-2, C17G1.14, F55C10.8, F47G4.9, sor-3, F31E8.8, arv-1, ZK1290.22, 21ur-13444, tag-322, pms-2, sop-2, nra-2, K11D2.4, F53C3.6, snu-66, Y65B4BL.11, Y37B11A.5, clec-57, btf-1, spig-12, rsp-7, mmad-1, 21ur-15024,
cfim-1, B0205.9, Y105C5A.1268, C16D9.11, R03E1.t2, Y59A8B.24, Y7A9D.65, K10B2.4, unc-76, sph-1, C17G1.11, 21ur-5791, agef-1, F56C3.t1, atad-3, K04G7.1, fbxb-58, pch-2, C12C8.8, F59C12.t2, T24B8.12, ZC504.13, sax-1, C26B9.2, ucr-2.1,
C18D11.3, C47E8.4, rsr-1, F28F8.9, T26C11.t1, K07C5.3, srh-267, usp28, C37A2.8, W01C9.6, 21ur-6681, F40F9.14, 21ur-4225, rde-2, F57A8.1, pqn-59, T21B4.19, Y15E3A.13, rpoa-1, R03G8.4, Y94H6A.14, rbg-3, Y48G8AL.19, B0336.12, Y39G10AR.26,
wrb-1, T06H11.17, pqn-70, T24H7.6, fib-1, F32D8.14, K11E4.t3, C37A2.t1, F36H12.65, Y53F4B.9, B0523.6, gpa-1, rpb-3, W09D6.t1, DL2.1, Y71G12B.44, T06E4.16, sup-7, R53.4, C39E9.12, tbg-1, nas-10, 21ur-3625, rpl-37.1, F54E7.11,
unc-16, Y48B6A.21, F59E11.5, orc-5, F42C5.16, F59C6.15, rps-21, 21ur-15099, fln-2, C18A3.14, mcm-3AP, intk-1, nhr-34, pdtf-1, hgo-1, C34D10.1, Y53F4B.39, set-2, C16B8.t2, knl-3, C06G1.11, plin-1, 21ur-1722, cmtr-2, F15G9.t2,
nhr-142, anr-43, tlp-1, nhr-23, ddx-15, C39E9.17, K08E7.t1, C18A3.12, 21ur-2239, F57C7.12, clic-1, T10B10.14, C08F8.9, tmem-107, K08F4.3, col-38, 21ur-13331, hrpu-1, 21ur-10547, C35C5.8, F12F6.11, C15C6.3, cwf-19L1, aat-3, atf-6,
spot-1, egg-5, dhs-13, R13H4.13, R53.11, 21ur-4612, hel-1, 21ur-2138, 21ur-13200, F59C12.7, 21ur-6356, C45B11.9, 21ur-10250, T03F7.14, sec-3, rpsa-1, lact-5, sop-3, 21ur-13468, M163.15, T02E1.9, D1086.8, F59A6.11, K02A4.4, fust-1,
hpr-9, trap-1, 21ur-12668, 21ur-7892, rpl-37A, 21ur-7402, F23D12.t1, sms-2, eif-3.E, dld-1, eef-1B.1, Y4C6B.3, C06A5.3, T23F6.2, rtw-5, C42D8.t1, H14E04.2, ZK822.10, zip-11, pah-1, F57C7.14, Y9C9A.111, ubq-2, K12H4.5, madf-11,
fau-1, elof-1, xnd-1, 21ur-7304, C34D1.7, fum-1, 21ur-8976, Y77E11A.7, F35F11.4, F55F3.t1, ndk-1, C28G1.2, F46F2.12, H06I04.8, mrpl-40, 21ur-10890, hyls-1, K04D7.17, W01A8.2, nasp-2, C09H10.11, tub-2, C52E4.14, rbc-2, cox-14,
21ur-6749, imb-3, Y75B8A.23, nrde-2, rsp-3, 21ur-12161, C03A3.8, T28B11.12, mif-4, pmt-2, din-1, rpl-14, mtcu-2, tag-65, acin-1, Y54G11A.7, 21ur-12013, W10G11.t2, mcrs-1, pas-4, C06G1.t3, F26F2.7, Y55F3AR.2, F59C12.10, sip-1,
sna-3, sym-4, Y43F8B.2, nhr-135, T04C12.24, wht-3, lhgd-1, C24H11.13, T21B4.18, Y106G6H.16, rpr-1, R11.t3, mcm-4, F02E9.5, C28G1.t1, C27H5.9, col-117, 21ur-11152, ZK484.10, F14H8.8, nmat-2, pck-2, daf-19

Factor: nhr-21 (NR LBD domain-containing protein)
